ZNF629
Homo sapiens, Enrichr library huMAP

Set type: proteins that physically interact with the named protein or belong to its complex
Resource: http://proteincomplexes.org/

Genes (21):
BMS1, CCDC137, DDX21, DDX24, DHX30, DHX57, FTSJ3, GNL3, LARP7, MYBBP1A, NOP16, RBM28, RPL15, RPS13, RPS5, RRP1B, SURF6, ZC3H8, ZC3HAV1, ZNF512, ZNF771
